Organism: Homo sapiens
Source: Human Phenotype Ontology gene annotations

Genes with this phenotype in their diseases (8):
- CDC42BPB (CDC42 binding protein kinase beta): Chilton-Okur-Chung neurodevelopmental syndrome (OMIM:619841, 1/14)
- TCF4 (transcription factor 4): Pitt-Hopkins syndrome (OMIM:610954, 2/6)
- GNAS (GNAS complex locus): Pseudohypoparathyroidism type 1A (ORPHA:79443, frequent); Pseudohypoparathyroidism type 1C (ORPHA:79444, frequent)
- RIPK4 (receptor interacting serine/threonine kinase 4): CHAND syndrome (ORPHA:1401, occasional)
- HOXD13 (homeobox D13): Brachydactyly-syndactyly, Zhao type (ORPHA:93409, very frequent)
- HEPHL1 (hephaestin like 1): pili torti-developmental delay-neurological abnormalities syndrome (OMIM:261990, 1/1)
- IQCE (IQ motif containing E): polydactyly, postaxial, type a7 (OMIM:617642, 1/4)
- ERI1 (exoribonuclease 1): Hoxha-Aliu syndrome (OMIM:620662, 1/1)

Phenotype: Short fifth metatarsal
Short (hypoplastic) fifth metatarsal bone.
Identifier: HP:0004704
Synonyms: Hypoplasia of the fifth metatarsal bone; Short 5th long bone of foot
Parent terms: is a Abnormality of the fifth metatarsal bone; is a Short metatarsal
